TAF1 (Homo sapiens): relations recorded in curated interaction databases (part 1 of 3)

TAF1 interacts with AAMP (BIND) [PMID 15899964, 15988478]; AASDHPPT (BIND) [PMID 12808131]; ABCA7 (BioGRID) [PMID 31753913]; ABCB10 (BIND) [PMID 12808131]; ABCB6 (BIND) [PMID 12808131]; ABCB7 (BIND) [PMID 12808131]; ABCC5 (BIND) [PMID 12808131]; ABCE1 (BIND) [PMID 12808131]; ABCG1 (BIND) [PMID 12808131]; ABHD2 (BIND) [PMID 15899964, 15988478]; ABT1 (BIND) [PMID 12808131]; ACAD8 (BIND) [PMID 12808131]; ACD (BIND) [PMID 15899964, 15988478]; ACLY (BIND) [PMID 12808131]; ACOT8 (BIND/BioGRID) [PMID 12808131, 31753913]; ACOX3 (BIND) [PMID 12808131]; ACP2 (BIND) [PMID 12808131]; ACR (BIND) [PMID 15899964]; ACSL5 (BIND) [PMID 12808131]; ACTA1 (HPRD) [PMID 11780067]; ACTL6A (HPRD) [PMID 11780067]; ACTR3 (BIND) [PMID 12808131]; ACYP1 (BIND) [PMID 12808131]; ADAM22 (BIND) [PMID 12808131]; ADAMTS6 (BIND) [PMID 12808131, 15899964].
TAF1 interacts with ADAR (BIND) [PMID 12808131]; ADCY1 (BIND) [PMID 15899964]; AEN (BIND) [PMID 15899964, 15988478]; AFG1L (BIND) [PMID 15899964]; AGL (BIND) [PMID 12808131]; AGPS (BIND) [PMID 12808131]; AICDA (BIND) [PMID 12808131]; AIFM1 (BIND) [PMID 12808131]; AIM2 (BIND) [PMID 12808131]; AIMP1 (BIND) [PMID 12808131]; AIMP2 (BIND) [PMID 12808131]; AIP (BIND) [PMID 12808131]; AK3 (BIND) [PMID 12808131]; AK6 (HPRD) [PMID 11564863, 14580349]; AKAP1 (BIND) [PMID 12808131]; AKAP10 (BIND) [PMID 12808131]; AKAP12 (BIND) [PMID 15899964]; AKAP8L (BIND/BioGRID) [PMID 12808131, 31753913]; AKAP9 (BIND) [PMID 12808131]; AKT1S1 (BIND) [PMID 15899964, 15988478]; ALDH8A1 (BIND) [PMID 15899964]; ALDOC (BIND) [PMID 12808131]; ALG5 (BIND) [PMID 12808131]; ALKBH1 (BIND) [PMID 12808131]; ALOX5AP (BIND) [PMID 15899964].
TAF1 interacts with AMD1 (BIND) [PMID 12808131]; AMELX (BIND) [PMID 15899964]; AMMECR1 (BIND) [PMID 12808131]; ANAPC10 (BIND) [PMID 12808131]; ANP32A (BIND) [PMID 12808131]; AP1B1 (BIND) [PMID 15899964]; AP1G2 (BIND) [PMID 12808131]; AP2B1 (BIND) [PMID 12808131]; AP4B1 (BIND) [PMID 12808131]; AP4E1 (BIND) [PMID 12808131]; AP4M1 (BIND) [PMID 12808131]; AP4S1 (BIND) [PMID 12808131]; APBB1IP (BIND) [PMID 12808131]; APBB3 (BIND) [PMID 12808131]; APC (BIND/IntAct/BioGRID) [PMID 15899964, 20936779]; APOA1 (BIND) [PMID 15899964, 15988478]; APP (IntAct) [PMID 31413325, 35914814]; APPL1 (BIND) [PMID 12808131]; AR (BIND/BioGRID) [PMID 15899964, 20181722, 33640491]; ARC (HPRD) [PMID 11780067]; ARF1 (BIND) [PMID 12808131]; ARHGAP11A (BIND) [PMID 15899964, 15988478]; ARHGAP4 (BIND) [PMID 15899964]; ARHGDIB (BIND) [PMID 12808131]; ARHGEF19 (BIND) [PMID 15899964, 15988478].
TAF1 interacts with ARHGEF39 (BIND) [PMID 15899964]; ARHGEF5 (BIND) [PMID 15899964]; ARHGEF7 (BIND) [PMID 12808131]; ARID4A (BIND) [PMID 12808131]; ARID4B (BIND) [PMID 12808131]; ARL1 (BIND) [PMID 12808131]; ARL5A (BIND) [PMID 12808131]; ARL6IP5 (BIND) [PMID 12808131]; ARNT2 (BIND) [PMID 15899964, 15988478]; ARPC4 (BIND) [PMID 12808131]; ARPP19 (BIND) [PMID 12808131]; ASAH1 (BIND) [PMID 12808131]; ASB1 (BIND) [PMID 12808131]; ASCC2 (BIND) [PMID 15899964]; ASF1A (BIND/BioGRID/HPRD) [PMID 12093919, 20393127]; ASF1B (BIND/HPRD) [PMID 12808131, 12842904]; ASH2L (BIND) [PMID 12808131]; ASIC2 (BIND) [PMID 15988478]; ASIC4 (BIND) [PMID 15899964, 15988478]; ASNS (BIND) [PMID 15899964]; ATF4 (BIND) [PMID 12808131]; ATF5 (BIND) [PMID 12808131]; ATF6 (BIND) [PMID 12808131]; ATF6B (BIND) [PMID 12808131]; ATG12 (BIND) [PMID 12808131].
TAF1 interacts with ATG5 (BIND) [PMID 12808131]; ATM (BIND/IntAct/BioGRID) [PMID 12808131, 15899964, 15988478, 26496610]; ATN1 (BioGRID) [PMID 31753913]; ATP1B1 (BIND) [PMID 15899964, 15988478]; ATP5F1A (BIND) [PMID 12808131]; ATP5F1B (BIND) [PMID 12808131]; ATP5F1E (BIND) [PMID 12808131]; ATP5MC2 (BIND) [PMID 12808131]; ATP5MC3 (BIND) [PMID 12808131]; ATP5PO (BIND) [PMID 15899964]; ATP6AP1 (BIND) [PMID 15899964]; ATP6V1D (BIND) [PMID 12808131]; AUP1 (BIND) [PMID 12808131]; AURKB (BIND/BioGRID) [PMID 12808131, 15988478, 31753913]; AZIN1 (BIND) [PMID 12808131]; B2M (BIND) [PMID 12808131]; B4GALT2 (BioGRID) [PMID 33961781]; BAG4 (BIND) [PMID 12808131]; BAGE3 (BIND) [PMID 15899964]; BAX (BIND) [PMID 15710329, 15899964, 15988478]; BBC3 (BIND) [PMID 15899964, 15988478]; BCCIP (BIND) [PMID 15988478]; BCKDHB (BIND) [PMID 12808131]; BCL11B (BIND) [PMID 12808131]; BCL2 (BIND) [PMID 15899964, 15988478].
TAF1 interacts with BCL2L11 (BIND) [PMID 15899964, 15988478]; BEX2 (BioGRID) [PMID 16314316]; BGLAP (BIND) [PMID 15899964, 15988478]; BICD1 (BIND) [PMID 12808131]; BID (BIND) [PMID 15899964]; BIK (BIND) [PMID 15899964]; BIRC2 (BIND) [PMID 15899964, 15988478]; BIRC3 (BIND) [PMID 15899964, 15988478]; BIRC5 (BIND) [PMID 15988478]; BIRC6 (BIND) [PMID 12808131]; BLK (BIND) [PMID 12808131]; BLNK (BIND) [PMID 12808131]; BLOC1S6 (BIND) [PMID 12808131]; BLVRB (BIND) [PMID 15899964, 15988478]; BMP15 (BIND) [PMID 15899964]; BNIP1 (BIND) [PMID 12808131, 15899964]; BOD1L2 (BioGRID) [PMID 31753913]; BPGM (BIND) [PMID 12808131]; BPIFB4 (BIND) [PMID 15899964]; BRAF (BioGRID) [PMID 31753913]; BRCA1 (BIND) [PMID 12808131]; BRCA2 (BIND) [PMID 12808131]; BRCC3 (BIND) [PMID 15899964]; BRD2 (BIND/BioGRID) [PMID 12808131, 15899964, 30554943, 31753913]; BRD3 (BioGRID) [PMID 30554943, 31753913].
TAF1 interacts with BRD4 (IntAct/BioGRID) [PMID 18305892, 32416067]; BRD8 (BIND/BioGRID) [PMID 15899964, 31753913]; BRINP2 (BIND) [PMID 15899964, 15988478]; BRMS1 (IntAct/BioGRID/HPRD) [PMID 16919237]; BRPF1 (BioGRID) [PMID 31753913]; BRPF3 (BioGRID) [PMID 31753913]; BRWD1 (BIND/IntAct) [PMID 15899964, 35914814]; BST2 (BIND) [PMID 12808131]; BTBD1 (BIND) [PMID 12808131]; BTD (BIND) [PMID 12808131]; BTF3 (BIND) [PMID 12808131]; BTG3 (IntAct) [PMID 35914814]; BTK (BIND) [PMID 12808131]; BTN3A2 (BIND) [PMID 12808131]; BTRC (BIND) [PMID 15988478]; BUB3 (BIND) [PMID 12808131]; BUD23 (BIND) [PMID 12808131]; C15orf40 (BIND) [PMID 15899964, 15988478]; C1QTNF2 (BIND) [PMID 15899964]; C1orf35 (BIND) [PMID 15899964, 15988478]; C20orf141 (BIND) [PMID 15899964]; C9orf43 (BIND) [PMID 12808131]; C9orf78 (BIND) [PMID 12808131]; CA10 (BioGRID) [PMID 33961781]; CA9 (BIND) [PMID 12808131].
TAF1 interacts with CACFD1 (BIND) [PMID 15899964]; CACNB1 (BIND) [PMID 12808131]; CACYBP (BIND) [PMID 12808131]; CAD (BIND) [PMID 12808131]; CAGE1 (BIND) [PMID 15899964]; CALM1 (BIND) [PMID 12808131]; CALM2 (BIND) [PMID 12808131]; CALM3 (BIND) [PMID 12808131]; CALR (BIND) [PMID 12808131]; CALU (BIND) [PMID 12808131]; CAMK2A (BIND) [PMID 15899964]; CAPZA1 (BIND) [PMID 12808131]; CAPZA2 (BIND) [PMID 12808131]; CASP8AP2 (BIND) [PMID 12808131]; CAT (BIND) [PMID 12808131]; CAV1 (BIND) [PMID 15899964]; CAV2 (BIND) [PMID 15899964]; CBX5 (BIND) [PMID 12808131]; CCDC6 (BIND) [PMID 12808131]; CCL2 (BIND) [PMID 15988478]; CCL27 (BIND) [PMID 15899964]; CCL4 (BIND) [PMID 12808131]; CCN2 (BIND) [PMID 15899964]; CCNA2 (BIND/HPRD) [PMID 9660973, 12808131]; CCNB1 (BIND) [PMID 15899964].
TAF1 interacts with CCND1 (BIND/BioGRID/HPRD) [PMID 9926939, 11126356, 15899964, 15988478]; CCNG2 (BIND) [PMID 12808131]; CCNO (BIND) [PMID 15899964]; CCNT1 (BioGRID) [PMID 22939629]; CCT6B (BIND) [PMID 12808131]; CCT7 (BIND) [PMID 12808131]; CCT8 (BIND) [PMID 12808131]; CD14 (IntAct/BioGRID) [PMID 26496610]; CD164 (BIND) [PMID 12808131]; CD209 (BIND) [PMID 15899964, 15988478]; CD2AP (BIND) [PMID 12808131]; CD55 (BIND) [PMID 12808131]; CD6 (BIND) [PMID 12808131]; CD72 (BIND) [PMID 12808131]; CD74 (BIND) [PMID 12808131]; CD79B (BIND) [PMID 12808131]; CD80 (BIND) [PMID 12808131]; CD82 (BIND) [PMID 15899964, 15988478]; CD86 (BIND) [PMID 12808131]; CDC14B (BIND) [PMID 15899964]; CDC16 (BIND) [PMID 12808131]; CDC20 (BIND) [PMID 15899964, 15988478]; CDC23 (BIND) [PMID 12808131]; CDC25A (BIND) [PMID 12808131]; CDC25B (BIND) [PMID 12808131].
TAF1 interacts with CDC27 (BIND/BioGRID) [PMID 15988478, 32076268]; CDC42BPA (IntAct/BioGRID) [PMID 23414517]; CDC42EP1 (BioGRID) [PMID 31753913]; CDC42EP5 (BIND) [PMID 15899964, 15988478]; CDC5L (BIND) [PMID 12808131]; CDC6 (BIND) [PMID 12808131, 15988478]; CDC7 (BIND) [PMID 12808131]; CDH1 (BIND) [PMID 15899964, 15988478]; CDH13 (BIND) [PMID 15899964, 15988478]; CDK1 (BIND) [PMID 15988478]; CDK14 (BIND) [PMID 15899964]; CDK16 (BIND) [PMID 12808131]; CDK2 (BIND) [PMID 12808131]; CDK5RAP1 (BIND) [PMID 12808131]; CDK7 (BIND/IntAct/BioGRID) [PMID 15899964, 29568061]; CDK8 (IntAct/BioGRID) [PMID 26496610]; CDKL3 (BIND) [PMID 12808131]; CDKN1A (BIND) [PMID 15899964]; CDKN1B (BIND) [PMID 12808131]; CDKN2A (BIND/BioGRID) [PMID 15899964, 31753913]; CEBPB (BIND) [PMID 15899964]; CEBPZ (BIND) [PMID 12808131]; CEL (BIND) [PMID 15899964]; CELSR1 (BIND) [PMID 15899964]; CENPA (BIND/BioGRID) [PMID 12808131, 34079125].
TAF1 interacts with CENPN (BIND) [PMID 15899964, 15988478]; CEP250 (BIND) [PMID 15899964]; CEP83 (BIND) [PMID 12808131]; CEPT1 (BIND) [PMID 12808131]; CFAP298 (BIND/IntAct) [PMID 15899964, 35914814]; CFL1 (BIND) [PMID 12808131]; CGAS (BIND) [PMID 15899964]; CHD1L (BIND) [PMID 12808131]; CHD2 (BIND) [PMID 12808131]; CHD3 (BioGRID) [PMID 35271311]; CHEK1 (BIND) [PMID 12808131]; CHERP (BIND) [PMID 12808131]; CHM (BIND) [PMID 12808131]; CHMP1B (BIND) [PMID 15899964, 15988478]; CHMP4B (IntAct/BioGRID) [PMID 26496610]; CIC (BioGRID) [PMID 29844126]; CITED1 (BIND) [PMID 15899964]; CITED2 (BIND) [PMID 15899964]; CKAP4 (IntAct/BioGRID) [PMID 30021884]; CKLF (BIND) [PMID 12808131]; CKS2 (BIND) [PMID 12808131, 15899964]; CLCN3 (BIND) [PMID 12808131]; CLDN12 (BIND) [PMID 15899964]; CLIP4 (IntAct/BioGRID) [PMID 23414517]; CLN3 (BIND) [PMID 12808131].
TAF1 interacts with CLN5 (BIND) [PMID 15899964]; CLNS1A (BIND) [PMID 12808131]; CLU (BIND) [PMID 15899964]; CNDP2 (BIND) [PMID 12808131]; CNGB1 (BIND) [PMID 12808131]; CNGB3 (BIND) [PMID 15899964]; CNIH1 (BIND) [PMID 12808131]; CNOT3 (BIND) [PMID 15899964, 15988478]; CNOT4 (BIND) [PMID 12808131, 15899964]; CNOT8 (BIND) [PMID 12808131]; CNOT9 (BIND) [PMID 12808131]; CNPY2 (BIND) [PMID 12808131]; CNR1 (BIND) [PMID 15899964]; CNTNAP2 (BIND) [PMID 15899964]; COG5 (BIND) [PMID 12808131]; COIL (BIND/BioGRID) [PMID 12808131, 34079125]; COL4A5 (BIND) [PMID 12808131]; COP1 (BIND) [PMID 15899964, 15988478]; COPA (BIND) [PMID 12808131]; COPS2 (BIND) [PMID 12808131]; COPS3 (BIND) [PMID 12808131]; COPS5 (BIND) [PMID 12808131]; COPS6 (BIND) [PMID 12808131]; COPZ2 (BIND) [PMID 15988478]; COQ8A (BioGRID) [PMID 31753913].
TAF1 interacts with COX4I1 (BIND) [PMID 12808131]; COX5B (BIND) [PMID 15899964, 15988478]; COX6A1 (BIND) [PMID 12808131]; COX7A2L (BIND) [PMID 12808131]; COX7C (BIND) [PMID 12808131]; CPEB4 (BioGRID) [PMID 31753913]; CPNE1 (BIND) [PMID 15899964]; CPSF4 (BIND) [PMID 12808131]; CR2 (BIND) [PMID 12808131]; CRADD (BIND) [PMID 12808131]; CRAT (BIND) [PMID 15899964]; CRBN (BIND) [PMID 12808131]; CREB1 (BIND) [PMID 12808131, 15899964, 15988478]; CREBL2 (BIND) [PMID 12808131]; CREBZF (BIND) [PMID 12808131]; CREG1 (BIND) [PMID 12808131]; CRHBP (BIND) [PMID 12808131]; CRIPT (BIND) [PMID 12808131]; CRKL (BIND) [PMID 12808131]; CROT (BIND) [PMID 12808131]; CRYZL1 (BIND) [PMID 15899964]; CSDE1 (BIND) [PMID 12808131]; CSE1L (BIND) [PMID 12808131]; CSF2 (BIND) [PMID 15899964]; CSNK1E (BIND) [PMID 15899964].
TAF1 interacts with CSNK2A1 (BIND/BioGRID) [PMID 15899964, 18548200]; CSNK2B (BIND) [PMID 12808131]; CSRP1 (BIND) [PMID 12808131, 15899964, 15988478]; CSTF2 (BIND) [PMID 12808131]; CSTF3 (BIND) [PMID 15899964, 15988478]; CTAG1B (BIND) [PMID 15899964]; CTDP1 (HPRD) [PMID 9765293]; CTF1 (BIND) [PMID 15899964, 15988478]; CTSC (BIND) [PMID 12808131]; CTSD (BIND) [PMID 15899964, 15988478]; CUL2 (BIND) [PMID 12808131]; CUL5 (BIND) [PMID 12808131]; CUTA (BIND) [PMID 12808131]; CWC27 (BIND) [PMID 12808131]; CXXC1 (BIND) [PMID 12808131]; CYB561D2 (BIND) [PMID 12808131]; CYB5B (BIND) [PMID 12808131]; CYB5R3 (BIND) [PMID 15899964]; CYBA (BIND) [PMID 12808131]; CYP19A1 (BIND) [PMID 15899964, 15988478]; CYP1A1 (BIND) [PMID 15899964, 15988478]; CYP24A1 (BIND) [PMID 15899964]; CYP4A11 (BIND) [PMID 15899964, 15988478]; CYP51A1 (BIND) [PMID 12808131]; CYTH2 (BIND) [PMID 12808131, 15899964, 15988478].
TAF1 interacts with CYTIP (BIND) [PMID 12808131]; DAP3 (BIND) [PMID 12808131]; DAPK1 (BIND) [PMID 15899964]; DARS1 (BIND) [PMID 12808131]; DAXX (BIND) [PMID 12808131]; DBF4 (BIND) [PMID 12808131]; DBI (BIND) [PMID 12808131]; DBT (BIND) [PMID 12808131]; DCAF8 (BIND) [PMID 12808131]; DCP1A (BIND) [PMID 12808131]; DCTN3 (BIND) [PMID 12808131]; DCTN4 (BIND) [PMID 12808131]; DDA1 (BioGRID) [PMID 37689310]; DDB1 (BIND) [PMID 12808131]; DDB2 (BIND) [PMID 15899964, 15988478]; DDX1 (BIND) [PMID 12808131]; DDX10 (BIND) [PMID 12808131]; DDX17 (BIND) [PMID 12808131]; DDX18 (BIND) [PMID 15899964, 15988478]; DDX23 (BioGRID) [PMID 34079125]; DDX24 (BIND) [PMID 12808131]; DDX3X (BIND) [PMID 12808131, 15899964]; DDX3Y (BIND) [PMID 15899964]; DDX47 (BIND) [PMID 12808131]; DDX5 (BIND) [PMID 12808131].
TAF1 interacts with DDX54 (BIND) [PMID 12808131]; DDX56 (BIND) [PMID 12808131]; DECR2 (BIND) [PMID 15899964, 15988478]; DEGS1 (BIND) [PMID 12808131]; DEPDC5 (BIND) [PMID 15899964]; DHFR (BIND) [PMID 12808131]; DHX40 (BioGRID) [PMID 34079125]; DHX8 (BIND) [PMID 15988478]; DIABLO (BIND) [PMID 12808131]; DISC1 (IntAct) [PMID 31413325]; DKC1 (BIND) [PMID 15899964]; DLD (IntAct/BioGRID) [PMID 30021884]; DLG2 (BIND) [PMID 15899964, 15988478]; DMAC2L (BIND) [PMID 12808131]; DMAP1 (BIND) [PMID 12808131]; DMC1 (BIND) [PMID 15899964]; DMTF1 (BIND) [PMID 12808131]; DNAJA1 (BIND) [PMID 12808131]; DNAJB5 (IntAct/BioGRID) [PMID 23414517]; DNAJB9 (BIND) [PMID 12808131]; DNAJC28 (BIND) [PMID 15899964]; DNAJC3 (BIND) [PMID 12808131]; DNALI1 (BIND) [PMID 15899964, 15988478]; DNASE1L1 (BIND) [PMID 15899964]; DNTTIP2 (BIND) [PMID 12808131].
TAF1 interacts with DOCK9 (IntAct/BioGRID) [PMID 23414517]; DOLK (BIND) [PMID 15899964]; DOLPP1 (BIND) [PMID 15899964]; DPAGT1 (BIND) [PMID 12808131]; DPF3 (BIND) [PMID 12808131]; DPM1 (BIND) [PMID 12808131]; DPP3 (BIND) [PMID 12808131]; DPP9 (BIND) [PMID 15899964, 15988478]; DR1 (BIND) [PMID 12808131]; DRG1 (BIND) [PMID 12808131]; DSCAM (BIND) [PMID 15899964]; DUS4L (BIND) [PMID 12808131]; DUSP1 (BIND) [PMID 15899964]; DUSP11 (BIND) [PMID 12808131]; DYNC1LI1 (BIND) [PMID 12808131]; DYSF (IntAct/BioGRID) [PMID 23414517]; E2F2 (BIND) [PMID 15899964, 15988478]; E2F3 (BIND) [PMID 12808131]; EARS2 (BioGRID) [PMID 31753913]; EBAG9 (BIND) [PMID 15899964]; EBNA1BP2 (BIND) [PMID 15899964, 15988478]; EBP (BIND) [PMID 12808131]; ECH1 (BIND) [PMID 12808131]; EDF1 (HPRD) [PMID 12040021]; EEA1 (BIND) [PMID 12808131].
TAF1 interacts with EEF1A1 (BIND) [PMID 15899964]; EEF1E1 (BIND) [PMID 12808131]; EFTUD2 (BIND) [PMID 12808131]; EGR1 (BIND) [PMID 15899964]; EGR2 (BIND) [PMID 15988478]; EHD1 (BIND) [PMID 15899964, 15988478]; EHD3 (BIND) [PMID 15899964, 15988478]; EIF1B (BIND) [PMID 12808131]; EIF2S1 (BIND) [PMID 12808131]; EIF2S2 (BIND) [PMID 12808131]; EIF2S3 (BIND) [PMID 12808131]; EIF3A (BIND) [PMID 12808131]; EIF3D (BIND) [PMID 12808131]; EIF3E (BIND) [PMID 12808131]; EIF3K (BIND) [PMID 12808131]; EIF4E2 (BIND) [PMID 12808131]; EIF4EBP2 (BIND) [PMID 12808131]; EIF4ENIF1 (BIND/BioGRID) [PMID 12808131, 15899964, 31753913]; EIF4G2 (BIND) [PMID 12808131]; EIF6 (BIND) [PMID 15899964]; ELF1 (IntAct/BioGRID) [PMID 35140242]; ELK1 (BIND) [PMID 15899964]; ELK3 (IntAct/BioGRID) [PMID 35140242]; ELL (BIND) [PMID 12808131]; ELN (BIND) [PMID 15899964].
TAF1 interacts with ELOA (BIND) [PMID 12808131]; ELP1 (BIND) [PMID 12808131]; EMC4 (BIND) [PMID 15899964, 15988478]; EMC7 (BIND) [PMID 12808131]; EMC8 (BIND) [PMID 12808131]; EMD (BIND) [PMID 15899964]; EMILIN2 (BIND) [PMID 15899964, 15988478]; EMILIN3 (BioGRID) [PMID 31753913]; ENO2 (BIND) [PMID 12808131]; ENOPH1 (BIND) [PMID 12808131]; ENPP2 (BIND) [PMID 15899964]; ENSA (BIND) [PMID 12808131]; EP300 (BIND) [PMID 15899964]; EPAS1 (BIND) [PMID 15899964]; EPC1 (BIND) [PMID 12808131]; EPM2A (BIND) [PMID 12808131]; ERBB2 (BIND) [PMID 15988478]; ERCC1 (BIND) [PMID 15899964, 15988478]; ERCC2 (BIND) [PMID 15899964, 15988478]; ERCC3 (BIND) [PMID 15899964, 15988478]; ERCC4 (BIND) [PMID 12808131]; ERCC5 (BIND) [PMID 12808131]; ERCC6 (BIND) [PMID 12808131]; ERCC8 (BIND) [PMID 15899964]; ERGIC3 (BIND) [PMID 15899964].
TAF1 interacts with ERLIN1 (BIND) [PMID 12808131]; ERO1A (BIND) [PMID 12808131]; ERO1B (BIND) [PMID 12808131]; ERVW-1 (BIND) [PMID 15899964]; ETAA1 (BIND) [PMID 12808131]; ETF1 (BIND) [PMID 12808131]; ETFA (BIND) [PMID 12808131]; EVA1C (BIND) [PMID 15899964]; EWSR1 (HPRD) [PMID 9488465]; EXO1 (BIND) [PMID 12808131]; EXOC5 (BIND) [PMID 12808131]; EXOSC1 (BIND) [PMID 12808131]; EXOSC3 (BIND) [PMID 12808131]; EXOSC5 (BIND) [PMID 12808131]; EXT1 (BIND) [PMID 15899964]; EZR (BIND) [PMID 15899964]; F7 (BIND) [PMID 15899964]; FAAH (BIND) [PMID 15899964, 15988478]; FAM234A (BIND) [PMID 15899964, 15988478]; FAM3A (BIND) [PMID 15899964]; FAM53C (BIND) [PMID 12808131]; FANCF (BIND) [PMID 12808131]; FARSA (BIND) [PMID 12808131]; FAS (BIND) [PMID 15988478]; FASLG (BIND) [PMID 15899964, 15988478].
TAF1 interacts with FAU (BIND) [PMID 12808131]; FBF1 (BioGRID) [PMID 31753913]; FBL (BIND) [PMID 12808131]; FBRS (BioGRID) [PMID 31753913]; FBRSL1 (BioGRID) [PMID 31753913]; FBXO24 (BIND) [PMID 12808131]; FBXO5 (BIND) [PMID 12808131]; FBXO7 (BIND) [PMID 15899964]; FBXW2 (BIND) [PMID 12808131]; FDFT1 (BIND) [PMID 12808131]; FDX1 (BIND) [PMID 12808131]; FEM1B (BIND) [PMID 12808131]; FEN1 (BIND) [PMID 12808131]; FERRY3 (BIND) [PMID 12808131]; FEV (IntAct/BioGRID) [PMID 35140242]; FEZF2 (BioGRID) [PMID 31753913]; FGF1 (BIND) [PMID 15899964]; FGF4 (BIND) [PMID 15899964, 15988478]; FGFR1 (BIND) [PMID 15899964]; FGFR4 (BIND) [PMID 15899964]; FIG4 (BIND) [PMID 12808131]; FIGNL1 (BIND) [PMID 12808131]; FKBP11 (BIND) [PMID 12808131]; FKBP2 (BIND) [PMID 12808131]; FLI1 (BIND) [PMID 15899964, 15988478].
TAF1 interacts with FLNA (BIND) [PMID 15899964]; FLRT1 (BIND) [PMID 15899964, 15988478]; FMR1 (IntAct) [PMID 31413325]; FNTB (BIND) [PMID 12808131]; FOS (BioGRID/HPRD) [PMID 8065335]; FOSB (BIND) [PMID 15899964, 15988478]; FOSL1 (BIND) [PMID 15899964, 15988478]; FOXD1 (BIND) [PMID 15899964]; FOXO3 (BIND) [PMID 15899964]; FOXP1 (BioGRID) [PMID 31753913]; FOXP4 (BIND/BioGRID) [PMID 15899964, 31753913]; FPGS (BIND) [PMID 12808131]; FRY (BIND) [PMID 12808131]; FST (BIND) [PMID 15899964]; FTSJ3 (BioGRID) [PMID 31753913]; FUT3 (BIND) [PMID 15899964, 15988478]; FXR1 (BIND) [PMID 12808131]; FXR2 (BIND) [PMID 12808131]; FXYD7 (BIND) [PMID 12808131]; FYCO1 (BIND) [PMID 12808131]; FZD1 (BIND) [PMID 15899964]; FZD8 (BIND) [PMID 15988478]; G6PD (BIND) [PMID 15899964]; GABPA (BIND) [PMID 12808131]; GADD45A (BIND) [PMID 12808131].
TAF1 interacts with GADD45B (BIND) [PMID 12808131]; GADD45G (BIND) [PMID 15899964]; GAK (BIND) [PMID 12808131]; GAL (BIND) [PMID 15899964, 15988478]; GAL3ST1 (BIND) [PMID 15899964]; GALC (BIND) [PMID 12808131]; GALNT10 (BIND) [PMID 15899964]; GALNT11 (BIND) [PMID 15899964]; GALT (BIND) [PMID 12808131]; GAN (BIND) [PMID 12808131]; GAR1 (IntAct/BioGRID) [PMID 26496610]; GARS1 (BIND) [PMID 12808131]; GART (BIND) [PMID 15899964]; GATB (BIND) [PMID 12808131]; GATD3 (IntAct) [PMID 35914814]; GBGT1 (BIND) [PMID 15899964]; GCC1 (BIND) [PMID 15899964]; GCDH (BioGRID) [PMID 31753913]; GCFC2 (BIND) [PMID 12808131]; GCLC (BIND) [PMID 12808131]; GDAP1 (BIND) [PMID 12808131]; GDE1 (BIND) [PMID 12808131]; GDF15 (BIND) [PMID 15899964, 15988478]; GDI1 (BIND) [PMID 15899964]; GEMIN2 (BIND) [PMID 12808131].
TAF1 interacts with GEMIN4 (BIND) [PMID 12808131]; GET1 (BIND) [PMID 15899964]; GFI1B (IntAct/BioGRID/HPRD) [PMID 16713569]; GGA1 (BIND) [PMID 12808131]; GGH (BIND) [PMID 12808131]; GGNBP2 (BIND) [PMID 15988478]; GINS1 (BIND) [PMID 12808131]; GIPC1 (BIND) [PMID 15899964, 15988478]; GIPR (BIND) [PMID 12808131]; GJA1 (BIND) [PMID 15899964]; GLA (BIND) [PMID 12808131]; GLI3 (BioGRID) [PMID 31753913]; GLRX (BIND) [PMID 15899964]; GLS (BIND) [PMID 12808131]; GLT8D1 (BIND) [PMID 12808131]; GLUL (BIND) [PMID 12808131]; GM2A (BIND) [PMID 12808131]; GMDS (BIND) [PMID 12808131]; GMPPA (BIND) [PMID 15899964, 15988478]; GMPPB (BIND) [PMID 12808131]; GNB1L (BIND) [PMID 12808131]; GNB3 (BIND) [PMID 12808131]; GNL3 (BIND/BioGRID) [PMID 12808131, 31753913]; GNPAT (BIND) [PMID 12808131]; GNS (BIND) [PMID 12808131].
TAF1 interacts with GOLGA1 (BIND) [PMID 12808131]; GOPC (BIND) [PMID 12808131]; GOSR2 (BIND) [PMID 12808131]; GPALPP1 (BIND) [PMID 12808131]; GPI (BIND) [PMID 15899964, 15988478]; GPN3 (BIND) [PMID 12808131]; GPR132 (BIND) [PMID 12808131]; GPR45 (BioGRID) [PMID 33961781]; GPS1 (BIND) [PMID 15899964]; GPSM3 (BIND) [PMID 12808131]; GRAP (BIND) [PMID 12808131]; GRHPR (BIND) [PMID 12808131]; GRIA3 (BIND) [PMID 15899964]; GRID1 (BIND) [PMID 15988478]; GRK4 (BIND) [PMID 12808131]; GSE1 (BioGRID) [PMID 31753913]; GSPT1 (BIND) [PMID 12808131]; GSS (BIND) [PMID 12808131]; GSTK1 (BIND) [PMID 12808131]; GSTO1 (BIND) [PMID 12808131]; GSTP1 (BIND) [PMID 15899964, 15988478]; GTF2A1 (BioGRID/HPRD) [PMID 7958900, 11278496, 11780067]; GTF2A2 (BIND/HPRD) [PMID 7958900, 12808131]; GTF2B (BIND/HPRD) [PMID 9765293, 11780067, 12808131]; GTF2E1 (BioGRID/HPRD) [PMID 7926747, 9765293, 11780067].
TAF1 interacts with GTF2E2 (BIND/HPRD) [PMID 11780067, 15899964]; GTF2F1 (IntAct/BioGRID/HPRD) [PMID 7590250, 8625415, 9482861, 9765293, 9858607, 11780067 and 1 more]; GTF2F2 (BIND) [PMID 12808131]; GTF2H1 (BIND/HPRD) [PMID 9765293, 15899964, 15988478]; GTF2H4 (HPRD) [PMID 11780067]; GTF3C4 (BIND) [PMID 12808131]; GTF3C5 (BIND) [PMID 12808131]; GYPC (BIND) [PMID 15899964, 15988478]; GYS1 (BIND) [PMID 12808131]; H1-1 (BioGRID) [PMID 21145483]; H2AC11 (BIND) [PMID 12808131]; H2AC13 (BIND) [PMID 12808131]; H2AC14 (BIND) [PMID 12808131]; H2AC15 (BIND) [PMID 12808131]; H2AC16 (BIND) [PMID 12808131]; H2AC17 (BIND) [PMID 12808131]; H2AC20 (BIND) [PMID 12808131, 15899964, 15988478]; H2AC25 (BIND) [PMID 15899964, 15988478]; H2AC6 (BIND) [PMID 12808131, 15899964]; H2AX (BIND) [PMID 12808131]; H2AZ1 (BIND) [PMID 12808131]; H2BC10 (BIND) [PMID 12808131]; H2BC11 (BIND) [PMID 12808131, 15899964]; H2BC13 (BIND) [PMID 15899964]; H2BC14 (BIND) [PMID 12808131].
TAF1 interacts with H2BC15 (BIND) [PMID 12808131]; H2BC17 (BIND) [PMID 12808131]; H2BC21 (BIND) [PMID 12808131]; H2BC4 (BIND) [PMID 12808131]; H2BC6 (BIND) [PMID 12808131]; H2BC7 (BIND) [PMID 12808131]; H2BC8 (BIND) [PMID 12808131]; H2BC9 (BIND) [PMID 12808131]; H3-3A (BioGRID) [PMID 36089195]; H3-3B (BioGRID) [PMID 36089195]; H3-4 (BioGRID/HPRD) [PMID 8980232, 17884155, 20850016]; H3C1 (IntAct/BioGRID) [PMID 14731392, 20393127, 29568061, 34056863, 36089195]; H3C10 (IntAct/BioGRID) [PMID 14731392, 20393127, 29568061, 34056863, 36089195]; H3C11 (IntAct/BioGRID) [PMID 14731392, 20393127, 29568061, 34056863, 36089195]; H3C12 (IntAct/BioGRID) [PMID 14731392, 20393127, 29568061, 34056863, 36089195]; H3C2 (IntAct/BioGRID) [PMID 14731392, 20393127, 29568061, 34056863, 36089195]; H3C3 (IntAct/BioGRID) [PMID 14731392, 20393127, 29568061, 34056863, 36089195]; H3C4 (IntAct/BioGRID) [PMID 14731392, 20393127, 29568061, 34056863, 36089195]; H3C6 (IntAct/BioGRID) [PMID 14731392, 20393127, 29568061, 34056863, 36089195]; H3C7 (IntAct/BioGRID) [PMID 14731392, 20393127, 29568061, 34056863, 36089195]; H3C8 (IntAct/BioGRID) [PMID 14731392, 20393127, 29568061, 34056863, 36089195]; H4C1 (BioGRID) [PMID 14731392, 20393127, 27248496, 34056863]; H4C11 (BioGRID) [PMID 14731392, 20393127, 27248496, 34056863]; H4C12 (BioGRID) [PMID 14731392, 20393127, 27248496, 34056863]; H4C13 (BioGRID) [PMID 14731392, 20393127, 27248496, 34056863].